Organism: Homo sapiens
Source: miEAA, MNDR precursor

microRNAs (550):
hsa-let-7a-1 hsa-let-7a-2 hsa-let-7a-3 hsa-let-7b hsa-let-7c hsa-let-7d hsa-let-7e hsa-let-7f-1 hsa-let-7f-2 hsa-let-7g hsa-let-7i hsa-mir-1-1 hsa-mir-1-2 hsa-mir-100 hsa-mir-101-1 hsa-mir-101-2 hsa-mir-103a-1 hsa-mir-103a-2 hsa-mir-103b-1 hsa-mir-103b-2 hsa-mir-105-1 hsa-mir-105-2 hsa-mir-106a hsa-mir-106b hsa-mir-107
hsa-mir-10a hsa-mir-10b hsa-mir-1179 hsa-mir-1180 hsa-mir-1181 hsa-mir-1183 hsa-mir-1184-1 hsa-mir-1202 hsa-mir-1207 hsa-mir-122 hsa-mir-1224 hsa-mir-1227 hsa-mir-1228 hsa-mir-1229 hsa-mir-1231 hsa-mir-1233-1 hsa-mir-1233-2 hsa-mir-1234 hsa-mir-1236 hsa-mir-124-1 hsa-mir-124-2 hsa-mir-124-3 hsa-mir-1245a hsa-mir-1245b hsa-mir-1246
hsa-mir-1247 hsa-mir-1249 hsa-mir-1256 hsa-mir-1258 hsa-mir-125a hsa-mir-125b-1 hsa-mir-125b-2 hsa-mir-126 hsa-mir-1260a hsa-mir-1266 hsa-mir-127 hsa-mir-1271 hsa-mir-1273c hsa-mir-1275 hsa-mir-128-1 hsa-mir-128-2 hsa-mir-1285-1 hsa-mir-1285-2 hsa-mir-1286 hsa-mir-1287 hsa-mir-129-1 hsa-mir-129-2 hsa-mir-1290 hsa-mir-1293 hsa-mir-1296
hsa-mir-1297 hsa-mir-1299 hsa-mir-1301 hsa-mir-1302-1 hsa-mir-1302-2 hsa-mir-1302-3 hsa-mir-1302-4 hsa-mir-1302-5 hsa-mir-1302-6 hsa-mir-1302-7 hsa-mir-1302-8 hsa-mir-1303 hsa-mir-1305 hsa-mir-130a hsa-mir-130b hsa-mir-132 hsa-mir-1322 hsa-mir-1323 hsa-mir-133a-1 hsa-mir-133a-2 hsa-mir-134 hsa-mir-135a-1 hsa-mir-135a-2 hsa-mir-135b hsa-mir-136
hsa-mir-137 hsa-mir-138-1 hsa-mir-138-2 hsa-mir-139 hsa-mir-140 hsa-mir-141 hsa-mir-142 hsa-mir-143 hsa-mir-144 hsa-mir-145 hsa-mir-1469 hsa-mir-146a hsa-mir-146b hsa-mir-1471 hsa-mir-147a hsa-mir-147b hsa-mir-148a hsa-mir-148b hsa-mir-149 hsa-mir-150 hsa-mir-151a hsa-mir-151b hsa-mir-152 hsa-mir-153-1 hsa-mir-153-2
hsa-mir-154 hsa-mir-155 hsa-mir-15a hsa-mir-15b hsa-mir-16-1 hsa-mir-16-2 hsa-mir-17 hsa-mir-181a-1 hsa-mir-181a-2 hsa-mir-181b-1 hsa-mir-181b-2 hsa-mir-181c hsa-mir-181d hsa-mir-182 hsa-mir-1827 hsa-mir-183 hsa-mir-184 hsa-mir-185 hsa-mir-186 hsa-mir-187 hsa-mir-188 hsa-mir-18a hsa-mir-18b hsa-mir-1909 hsa-mir-190a
hsa-mir-190b hsa-mir-191 hsa-mir-1915 hsa-mir-192 hsa-mir-193a hsa-mir-193b hsa-mir-194-1 hsa-mir-194-2 hsa-mir-195 hsa-mir-196a-1 hsa-mir-196a-2 hsa-mir-196b hsa-mir-197 hsa-mir-1972-1 hsa-mir-198 hsa-mir-199a-1 hsa-mir-199a-2 hsa-mir-199b hsa-mir-19a hsa-mir-19b-1 hsa-mir-19b-2 hsa-mir-200a hsa-mir-200b hsa-mir-200c hsa-mir-202
hsa-mir-203a hsa-mir-204 hsa-mir-205 hsa-mir-206 hsa-mir-208a hsa-mir-208b hsa-mir-20a hsa-mir-20b hsa-mir-21 hsa-mir-210 hsa-mir-211 hsa-mir-2110 hsa-mir-212 hsa-mir-214 hsa-mir-215 hsa-mir-216a hsa-mir-216b hsa-mir-217 hsa-mir-218-1 hsa-mir-218-2 hsa-mir-22 hsa-mir-221 hsa-mir-222 hsa-mir-223 hsa-mir-224
hsa-mir-2355 hsa-mir-23a hsa-mir-23b hsa-mir-24-1 hsa-mir-24-2 hsa-mir-25 hsa-mir-26a-1 hsa-mir-26a-2 hsa-mir-26b hsa-mir-27a hsa-mir-27b hsa-mir-28 hsa-mir-2861 hsa-mir-296 hsa-mir-298 hsa-mir-299 hsa-mir-29a hsa-mir-29b-1 hsa-mir-29b-2 hsa-mir-29c hsa-mir-300 hsa-mir-301a hsa-mir-301b hsa-mir-302a hsa-mir-302b
hsa-mir-302c hsa-mir-302d hsa-mir-302e hsa-mir-302f hsa-mir-30a hsa-mir-30b hsa-mir-30c-1 hsa-mir-30c-2 hsa-mir-30d hsa-mir-30e hsa-mir-31 hsa-mir-3130-1 hsa-mir-3130-2 hsa-mir-3148 hsa-mir-3151 hsa-mir-3163 hsa-mir-3179-1 hsa-mir-3179-2 hsa-mir-3179-3 hsa-mir-3186 hsa-mir-3196 hsa-mir-32 hsa-mir-320a hsa-mir-320b-1 hsa-mir-320b-2
hsa-mir-320c-1 hsa-mir-320c-2 hsa-mir-320d-1 hsa-mir-320d-2 hsa-mir-320e hsa-mir-323a hsa-mir-323b hsa-mir-324 hsa-mir-325 hsa-mir-326 hsa-mir-328 hsa-mir-329-1 hsa-mir-329-2 hsa-mir-330 hsa-mir-331 hsa-mir-335 hsa-mir-337 hsa-mir-338 hsa-mir-339 hsa-mir-33a hsa-mir-33b hsa-mir-340 hsa-mir-342 hsa-mir-345 hsa-mir-346
hsa-mir-34a hsa-mir-34b hsa-mir-34c hsa-mir-361 hsa-mir-362 hsa-mir-363 hsa-mir-365a hsa-mir-365b hsa-mir-367 hsa-mir-369 hsa-mir-370 hsa-mir-371a hsa-mir-372 hsa-mir-373 hsa-mir-374a hsa-mir-374b hsa-mir-375 hsa-mir-376a-1 hsa-mir-376a-2 hsa-mir-376b hsa-mir-376c hsa-mir-377 hsa-mir-378a hsa-mir-378b hsa-mir-378c
hsa-mir-378d-1 hsa-mir-378d-2 hsa-mir-378e hsa-mir-378f hsa-mir-378g hsa-mir-378h hsa-mir-378i hsa-mir-379 hsa-mir-381 hsa-mir-382 hsa-mir-383 hsa-mir-384 hsa-mir-3940 hsa-mir-409 hsa-mir-410 hsa-mir-411 hsa-mir-421 hsa-mir-422a hsa-mir-423 hsa-mir-424 hsa-mir-425 hsa-mir-4257 hsa-mir-429 hsa-mir-4306 hsa-mir-431
hsa-mir-432 hsa-mir-433 hsa-mir-448 hsa-mir-449a hsa-mir-449b hsa-mir-449c hsa-mir-450a-1 hsa-mir-450a-2 hsa-mir-450b hsa-mir-451a hsa-mir-451b hsa-mir-452 hsa-mir-454 hsa-mir-455 hsa-mir-483 hsa-mir-484 hsa-mir-485 hsa-mir-486-1 hsa-mir-487a hsa-mir-487b hsa-mir-488 hsa-mir-489 hsa-mir-490 hsa-mir-491 hsa-mir-492
hsa-mir-493 hsa-mir-494 hsa-mir-495 hsa-mir-497 hsa-mir-498 hsa-mir-499a hsa-mir-499b hsa-mir-500a hsa-mir-500b hsa-mir-501 hsa-mir-502 hsa-mir-503 hsa-mir-504 hsa-mir-505 hsa-mir-506 hsa-mir-507 hsa-mir-508 hsa-mir-509-1 hsa-mir-509-2 hsa-mir-509-3 hsa-mir-510 hsa-mir-511 hsa-mir-512-1 hsa-mir-512-2 hsa-mir-513a-1
hsa-mir-513a-2 hsa-mir-513b hsa-mir-513c hsa-mir-514a-1 hsa-mir-514a-2 hsa-mir-514a-3 hsa-mir-515-1 hsa-mir-515-2 hsa-mir-516a-1 hsa-mir-516a-2 hsa-mir-516b-1 hsa-mir-516b-2 hsa-mir-517a hsa-mir-517c hsa-mir-518a-1 hsa-mir-518a-2 hsa-mir-518b hsa-mir-518c hsa-mir-518e hsa-mir-518f hsa-mir-519a-1 hsa-mir-519a-2 hsa-mir-519b hsa-mir-519c hsa-mir-519d
hsa-mir-519e hsa-mir-520a hsa-mir-520b hsa-mir-520c hsa-mir-520d hsa-mir-520e hsa-mir-520f hsa-mir-520g hsa-mir-520h hsa-mir-521-1 hsa-mir-521-2 hsa-mir-522 hsa-mir-523 hsa-mir-524 hsa-mir-525 hsa-mir-526a-1 hsa-mir-526a-2 hsa-mir-526b hsa-mir-527 hsa-mir-532 hsa-mir-539 hsa-mir-542 hsa-mir-544a hsa-mir-544b hsa-mir-545
hsa-mir-548a-1 hsa-mir-548a-2 hsa-mir-548a-3 hsa-mir-548b hsa-mir-548c hsa-mir-548d-1 hsa-mir-548d-2 hsa-mir-550a-1 hsa-mir-550a-2 hsa-mir-550a-3 hsa-mir-550b-1 hsa-mir-550b-2 hsa-mir-551a hsa-mir-552 hsa-mir-557 hsa-mir-561 hsa-mir-564 hsa-mir-567 hsa-mir-569 hsa-mir-570 hsa-mir-571 hsa-mir-572 hsa-mir-574 hsa-mir-575 hsa-mir-577
hsa-mir-582 hsa-mir-583 hsa-mir-584 hsa-mir-589 hsa-mir-590 hsa-mir-591 hsa-mir-592 hsa-mir-593 hsa-mir-595 hsa-mir-596 hsa-mir-598 hsa-mir-599 hsa-mir-600 hsa-mir-601 hsa-mir-602 hsa-mir-603 hsa-mir-605 hsa-mir-608 hsa-mir-610 hsa-mir-611 hsa-mir-612 hsa-mir-614 hsa-mir-615 hsa-mir-616 hsa-mir-617
hsa-mir-619 hsa-mir-621 hsa-mir-622 hsa-mir-624 hsa-mir-625 hsa-mir-627 hsa-mir-628 hsa-mir-629 hsa-mir-630 hsa-mir-632 hsa-mir-633 hsa-mir-635 hsa-mir-636 hsa-mir-637 hsa-mir-638 hsa-mir-640 hsa-mir-641 hsa-mir-642a hsa-mir-642b hsa-mir-646 hsa-mir-647 hsa-mir-648 hsa-mir-650 hsa-mir-652 hsa-mir-654
hsa-mir-655 hsa-mir-657 hsa-mir-658 hsa-mir-659 hsa-mir-660 hsa-mir-661 hsa-mir-662 hsa-mir-663a hsa-mir-663b hsa-mir-664a hsa-mir-668 hsa-mir-671 hsa-mir-675 hsa-mir-7-1 hsa-mir-7-2 hsa-mir-7-3 hsa-mir-708 hsa-mir-711 hsa-mir-718 hsa-mir-744 hsa-mir-758 hsa-mir-760 hsa-mir-765 hsa-mir-766 hsa-mir-767
hsa-mir-769 hsa-mir-873 hsa-mir-874 hsa-mir-885 hsa-mir-9-1 hsa-mir-9-2 hsa-mir-9-3 hsa-mir-922 hsa-mir-92a-1 hsa-mir-92a-2 hsa-mir-92b hsa-mir-93 hsa-mir-933 hsa-mir-935 hsa-mir-938 hsa-mir-941-1 hsa-mir-941-3 hsa-mir-941-4 hsa-mir-942 hsa-mir-944 hsa-mir-95 hsa-mir-96 hsa-mir-98 hsa-mir-99a hsa-mir-99b

microRNA set: Sepsis
